# ZNF300 (zinc finger protein 300)

Organism: Homo sapiens
Source: ChEA3, Enrichr query co-occurrence library
Content: the 300 genes that most often appear with the factor in gene lists submitted for enrichment analysis

Co-occurring genes (298):
EGR1, PXDN, AURKB, CCL2, SOX4, VCAN, DDR2, ZNF711, FGFR1, LRIG1, FOS, NCOA3, FN1, HOOK1, DLEC1, ZFP37, SLC7A11, IFI44L, COLEC11, CREB5, CYP21A2, ANXA1, TOP2A, ARHGAP42, BHLHE40,
SATB1, NUSAP1, VSIG2, SERPINB8, CENPE, PEG10, PLCB1, BACH2, CDK6, EFNA2, ID1, SGK1, CYP1B1, TOX, MELTF, ZNF117, KLF4, NRCAM, PLK2, CXCL8, JUN, AUTS2, KIF11, MECOM, HOOK2,
ABCB1, OSER1, ENC1, ZNF83, CENPF, PBX1, NUPR1, PCDHB16, EZH2, EPB41L3, CXCR4, TMTC1, FANCA, CDKN1A, ZDBF2, IFI44, TNFAIP3, PTGS2, FZD9, C3, NREP, PDPK1, SYT1, FST, PCDH9,
TCF7L2, SLC16A14, THBS1, MKI67, KIF15, MEIS1, NR4A2, PDE4B, ID3, GPX3, SELENOP, CHEK2, POPDC1, CXCL10, ANLN, BCL11A, FADS1, CELSR1, SMIM29, ZNF43, PHGDH, GNG11, POLR1G, NFIB, EBF1,
AFF3, ZNF608, CDCA7, NUF2, DNMT3B, ENPP2, SNCAIP, LMNB1, ZNF681, RND3, OLFML3, LRIG3, DUSP6, ZNF528, DTL, RHOU, PBK, ALCAM, SYTL2, IFI16, MME, NLGN1, NFIA, MLF2, FAT1,
EEF1A2, NCAPG, GPM6B, CDCA7L, FOSL1, ZNF667, PIGU, DMD, QPCT, PLPPR3, CDK1, PHLDA1, ROBO1, ERAP2, ASPM, SMC4, MEST, TNS3, IFIT3, ITM2C, HHAT, MEIS2, CADPS2, TCF12, STC2,
HMMR, ZNF91, IFIH1, BUB1B, DEPDC1, ERRFI1, FOXM1, SFRP1, ADGRG6, RRM2, NELL2, ADAMTS1, ZNF738, SERPINE1, PTP4A3, TPX2, MELK, MAP4K5, MAML2, SMAD3, BEX2, ZNF260, XK, SOX11, CCN2,
FLNC, MDK, SEMA3A, PTPN13, ID2, METAP2, MEX3A, TXNIP, RAD51AP1, HOXA5, HELLS, EPHA4, RGS2, SULF2, HEY1, CCNA2, CXXC1, CHST15, LGALS12, NFKBIZ, SAMD9, GDF15, DNER, VCAM1, TNC,
ARRDC4, DPYSL2, MYO1B, SERPINE2, PLK4, EFNB2, ZNF135, UBE2C, PCDHGA5, WNT5A, LFNG, BMP2, PLK1, ARRDC3, CLU, SEMA6A, SYNPO, KIT, PRC1, HMGB2, LAMB1, ZNF502, SYT11, LPAR1, CCNE2,
EMP1, RORA, IGFBP3, CENPK, SNTB1, TMEM45A, GPNMB, KIF14, VIM, ITGA2, NDC80, CA12, GASK1B, PRKCSH, E2F8, ENOX1, IFIT1, ZNF268, PMEPA1, ABCA1, SLIT2, MYO5C, CDC25A, SPARC, FLRT2,
PGF, SRCAP, DLGAP5, DPYSL3, FBN2, DKK1, PPP1R15A, AURKA, CDC20, PRSS23, BST2, PLAU, PLEKHH2, ZNF85, LACC1, CD44, SP100, FOSL2, NT5E, RHOBTB1, AMIGO2, GABBR1, LOX, SMAD7, ZNF84,
MYBL2, GCA, PCDH18, CEBPB, NLRP2, TTK, FYN, SOCS2, BIRC5, ITGB8, SPOCK1, APCDD1, IFIT2, ZNF606, ARL4C, ETV5, IGFBP5, CCND2, SOX6, NRIP3, FOSB, CYRIA, PHLDB2
